Organism: Homo sapiens
Source: Enrichr library ARCHS4 TFs Coexp
Set type: genes whose expression correlates most with the named gene across public RNA-seq samples
Resource: http://amp.pharm.mssm.edu/archs4

Genes (299):
FOXI3, AIG1, VAPB, LSM11, RP11-563H6.1, BTF3P13, PTPRD, EBF3, RXYLT1, WIPF3, H2BW2, CHST6, RP11-411B6.6, NBPF9, ZFTA, RP13-15M17.1, PLCB4, RP11-281J9.1, PTRHD1, TSPY10, EIF4EBP3, TMEM121B, RCAN2, TBCAP2, ADCK5,
AC133141.1, MRPL2, RP5-981L23.2, CCNI, DYNLL1P7, RPL37AP8, STMN2, NDUFB9P1, PGAP4, RRAGB, RPS27P20, GABRB1, RP11-45P15.2, HAGH, RP11-158N24.1, PIN1, FABP5P11, RP11-367E12.4, RP4-800G7.1, PRELID3A, NETO2, RP11-493L12.6, RP11-349G13.1, RP11-573G6.2, NTM,
FOXP2, FSBP, NKPD1, CTD-2574D22.6, GDPD3, SFRP5, RPL6P12, RP1-182O16.2, PCDH10, TMSB10P2, RP11-712B9.6, GPC2, GNB1, NOP56P1, RP5-882O7.4, POTEE, RPL12P1, THRAP3, RPL7P9, GALNT8, RASD2, RP11-754I20.3, CTSF, NDUFA6, PLEKHA1,
AC007390.4, PRSS27, MRPL49, AC017078.1, SMDT1, CAMK2N1, TUBA1A, PSMB7, C1orf53, RP11-94D20.1, CASP6, RPL12P12, GDF11, SKP1P1, RP11-615I16.1, ZNF385C, NSG2, AC009362.2, FHP1, NMNAT3, H3P36, RP1-153P14.3, RP11-356M20.2, RP11-366M4.2, SFSWAP,
GGACT, RP11-10D7.5, RPL3P13, AC002069.5, GFRA1, ZC2HC1A, RP11-50D9.1, NPAS4, CASTOR3P, ZFP28, RPL17P51, PLCB1, PPP2R2D, TCEAL6, TEX26, SLIT1, H3P12, PBX1, ACTL6B, AC007679.4, RPL35AP21, C8orf58, NPEPPS, SMIM18, SORCS3,
FAF1, CDKN1C, NOL4, RNF144A, RP11-632K20.7, RP5-1107A17.2, STMN1, RPL23AP53, NEK8, MED22, RP1-161C16.1, AC006461.2, KB-1247B1.1, SDAD1P1, LARGE1, SRRD, TMEM178A, RNF215, RP11-248J23.5, SLC6A3, AC016549.1, ACTG1P14, TLE3, HINT1P2, INTS15,
CHRNA4, ATP5PBP5, AC018755.16, XXBAC-B562F10.11, EN1, GAP43, RPL31P3, ZSCAN18, RP4-631H13.5, HRH3, ADARB2, RP11-58K22.2, MAP6, FAM174C, CTC-429P9.4, PSD4, RP11-51F16.8, INA, RP11-449H3.2, BARHL2, MATCAP1, GYG2, RPS3AP42, RP1-52D1.1, MPHOSPH8,
ATP5F1AP2, CCDC112, AKAP17BP, C4B, RP13-228J13.8, OLFM1, KRT18P59, AC255093.1, NUDT17, AC098828.3, RPL39P38, NTPCR, FKBP9P1, CALM1P1, CELF4, EME1, LGALS14, TEKT2, STAG2, TM7SF2, AC096649.1, NRXN3, RP11-445P17.5, NHLH2, PAQR7,
SLC35F4, UNCX, DOLPP1, NCAM1, RP4-809F18.1, LRCH2, TSPAN11, RP4-682E18.1, AP2A2, SIAH3, SCRT1, GABRQ, DOCK4, KBTBD6, VTI1BP2, RP3-342P20.2, LIN52, UQCRBP1, SLC2A9, RP11-255I10.1, ENKD1, RP11-555H23.1, GRM2, RP11-403P14.1, MAPT,
RPL7P55, ATP8A2, SRP9P1, INAFM1, MARCHF11, DAPK3, SCGB2B2, RP11-57G10.1, PHF11, ZNF833P, CSMD1, RP11-398J16.1, IGSF21, TOX2, ZFYVE19, RP11-591L14.1, RPS19BP1, RPS15AP36, RFXANK, SH3GL1, SCN3A, DCLK2, CHCHD2P6, LMAN2L, DOCK3,
FAM91A3P, DND1, RP11-195C7.2, AC026271.5, RP11-438P9.2, PXK, LSAMP, RPL23P10, STMN1P1, RP11-134E15.2, LCMT2, SLC10A4, AC112497.1, KCNIP1, MTLN, MDP1, PRKCG, RP4-738P11.4, SRGAP1, RP4-706A16.3, CAMTA1, PACRGL, NR4A2, CTD-2165H16.3, RP11-438P9.1,
AC011753.6, FHAD1, SYNE4, RP11-134F2.7, SLC66A1, KB-1582A10.1, ZNF304, CTC-550B14.1, RP13-585F24.1, CCDC90B, TH, FAT4, RP11-196G11.1, USP4, AHI1, STAU1, RPL7P54, ZNF445, PSORS1C1, RPS7P4, RP11-169L17.3, AP000354.2, PHF21B, PEDS1

Gene list: FOXD4L6 human tf ARCHS4 coexpression
